# PMC7530326 F1

Organism: Homo sapiens
Source: Enrichr library PFOCR Pathways 2023
Set type: genes read from a pathway figure of a published paper
Resource: https://pfocr.wikipathways.org/

Genes (24):
- ACVR2B (activin A receptor type 2B)
- AMH (anti-Mullerian hormone)
- BAMBI (BMP and activin membrane bound inhibitor)
- BMP15 (bone morphogenetic protein 15)
- BMPR2 (bone morphogenetic protein receptor type 2)
- GDF1 (growth differentiation factor 1)
- GDF11 (growth differentiation factor 11)
- GDF3 (growth differentiation factor 3)
- GDF5 (growth differentiation factor 5)
- GDF6 (growth differentiation factor 6)
- GDF7 (growth differentiation factor 7)
- GDF9 (growth differentiation factor 9)
- NODAL (nodal growth differentiation factor)
- PIR (pirin)
- SMAD1 (SMAD family member 1)
- SMAD2 (SMAD family member 2)
- SMAD3 (SMAD family member 3)
- SMAD4 (SMAD family member 4)
- SMAD5 (SMAD family member 5)
- SMAD6 (SMAD family member 6)
- SMAD7 (SMAD family member 7)
- TGFB1 (transforming growth factor beta 1)
- TGFBR2 (transforming growth factor beta receptor 2)
- TRIM33 (tripartite motif containing 33)

Study: PMC7530326
